Organism: Homo sapiens
Source: Harmonizome dataset NURSA Protein Complexes
Set type: protein complex
Association: protein-protein complex associations by identification of protein in complex recovered using IP-MS
Measurement: protein complex by immuno-precipitation followed by mass spectrometry

Genes (73):
- ACTB (actin beta)
- AFF4 (ALF transcription elongation factor 4)
- ANO6 (anoctamin 6)
- ATF2 (activating transcription factor 2)
- BLTP3B (bridge-like lipid transfer protein family member 3B)
- C14orf93 (chromosome 14 open reading frame 93)
- C4A (complement C4A (Chido/Rodgers blood group))
- CBR1 (carbonyl reductase 1)
- CDC5L (cell division cycle 5 like)
- CIT (citron rho-interacting serine/threonine kinase)
- DCD (dermcidin)
- DCP1A (decapping mRNA 1A)
- DDB1 (damage specific DNA binding protein 1)
- DDX39A (DExD-box helicase 39A)
- DDX5 (DEAD-box helicase 5)
- DNM2 (dynamin 2)
- DOCK3 (dedicator of cytokinesis 3)
- DSP (desmoplakin)
- EDC3 (enhancer of mRNA decapping 3)
- EEF1A1 (eukaryotic translation elongation factor 1 alpha 1)
- EIF4A1 (eukaryotic translation initiation factor 4A1)
- EXOSC3 (exosome component 3)
- FHL3 (four and a half LIM domains 3)
- FNBP1 (formin binding protein 1)
- GPC5 (glypican 5)
- GTF2I (general transcription factor IIi)
- HDAC1 (histone deacetylase 1)
- HNRNPK (heterogeneous nuclear ribonucleoprotein K)
- HSP90AA1 (heat shock protein 90 alpha family class A member 1)
- HSP90AB1 (heat shock protein 90 alpha family class B member 1)
- HSPA1A (heat shock protein family A (Hsp70) member 1A)
- HSPA1L (heat shock protein family A (Hsp70) member 1 like)
- HSPA5 (heat shock protein family A (Hsp70) member 5)
- HSPA8 (heat shock protein family A (Hsp70) member 8)
- HSPB1 (heat shock protein family B (small) member 1)
- LANCL2 (LanC like glutathione S-transferase 2)
- LMNA (lamin A/C)
- MAD1L1 (mitotic arrest deficient 1 like 1)
- MLLT1 (MLLT1 super elongation complex subunit)
- MOS (MOS proto-oncogene, serine/threonine kinase)
- MTA3 (metastasis associated 1 family member 3)
- NAB1 (NGFI-A binding protein 1)
- NFYA (nuclear transcription factor Y subunit alpha)
- NPM1 (nucleophosmin 1)
- NUCLEOLIN (nucleolin multifunctional protein)
- PCBP1 (poly(rC) binding protein 1)
- PCBP2 (poly(rC) binding protein 2)
- PCMT1 (protein-L-isoaspartate (D-aspartate) O-methyltransferase)
- POLDIP3 (DNA polymerase delta interacting protein 3)
- PTBP3 (polypyrimidine tract binding protein 3)
- RAB37 (RAB37, member RAS oncogene family)
- RPL7 (ribosomal protein L7)
- SEPTIN2 (septin 2)
- SEPTIN7 (septin 7)
- SEPTIN8 (septin 8)
- SEPTIN9 (septin 9)
- SHROOM3 (shroom family member 3)
- SRRM2 (serine/arginine repetitive matrix 2)
- SSUH2 (ssu-2 homolog)
- TARDBP (TAR DNA binding protein)
- TBC1D4 (TBC1 domain family member 4)
- TCOF1 (treacle ribosome biogenesis factor 1)
- TMPO (thymopoietin)
- TOP2A (DNA topoisomerase II alpha)
- TUBA1C (tubulin alpha 1c)
- TUBB (tubulin beta class I)
- UBC (ubiquitin C)
- UBQLN1 (ubiquilin 1)
- WDHD1 (WD repeat and HMG-box DNA binding protein 1)
- XRCC5 (X-ray repair cross complementing 5)
- XRCC6 (X-ray repair cross complementing 6)
- YAP1 (Yes1 associated transcriptional regulator)
- ZCCHC2 (zinc finger CCHC-type containing 2)

Gene list: BL8936 (STK11IP)
